Disease: X-linked intellectual developmental disorder 108
Species: Caenorhabditis elegans
Database: Alliance of Genome Resources disease annotations
Description: A syndromic X-linked intellectual disability characterized by global developmental delay, delayed walking, and poor speech acquisition that has material basis in hemizygous mutation in the SLC9A7 gene on chromosome Xp11.3.
Identifier: DOID:0111844
Synonyms: MRX108; XLID108; X-linked mental retardation 108
Parent terms: is a syndromic X-linked intellectual disability; is a X-linked recessive disease
Evidence codes: IEA electronic annotation

Associated genes (1):
- nhx-5 (Sodium/hydrogen exchanger): implicated via orthology, IEA based on SLC9A7 (Hsa)
